G protein-coupled receptor complex
Rattus norvegicus, Gene Ontology annotations

A protein complex that contains G protein-coupled receptors.

Identifier: GO:0097648
Synonyms: G-protein coupled receptor complex
Parent terms: is a plasma membrane signaling receptor complex
Child terms with annotated genes: G protein-coupled receptor dimeric complex (12); calcitonin family receptor complex (5)
Aspect: cellular component
Evidence codes: IEA electronic annotation; ISO sequence orthology

Genes annotated directly (3):
- Ackr1 (atypical chemokine receptor 1 (Duffy blood group)): part of, IEA; ISO
- Drd2 (dopamine receptor D2): part of, IEA; ISO
- Rarres2 (retinoic acid receptor responder 2): part of, IEA; ISO

Genes annotated directly: part of, ISO (4):
- Cxcr1 (C-X-C motif chemokine receptor 1)
- Drd1 (dopamine receptor D1)
- Cmklr2 (chemerin chemokine-like receptor 2)
- Cxcr2 (C-X-C motif chemokine receptor 2)

Further genes annotated to more specific terms (14):
Calcr Calcrl Gabbr1 Gabbr2 Gpr156 Grm1 Lrrc15 Ramp1 Ramp2 Ramp3 Sstr1 Sstr2 Tas1r2 Tas1r3
